GO term: protein retention in Golgi apparatus
Species: Danio rerio
Database: Gene Ontology annotations
Description: The retention of proteins within the Golgi apparatus. Golgi-localized carbohydrate-modifying enzymes have a short N-terminal domain that faces the cytosol, a single transmembrane alpha helix, and a large C-terminal domain that faces the Golgi lumen and that contains the catalytic site. How the membrane-spanning alpha helix in a Golgi enzyme causes its localization and prevents its movement to the plasma membrane is not known.
Identifier: GO:0045053
Synonyms: protein-Golgi retention; retention of protein in Golgi
Parent terms: is a maintenance of protein location in cell; part of protein localization to Golgi apparatus
Aspect: biological process
Evidence codes: IBA biological aspect of ancestor

Genes annotated directly (1):
- sorl1 (sortilin-related receptor, L(DLR class) A repeats containing): involved in, IBA
